# SP5 (Sp5 transcription factor) (part 1 of 8)

Organism: Homo sapiens
Source: GTRD 20.06
Method: at least one ChIP-seq meta-cluster of the factor in the promoter, -1000 to +100 bp from the transcription start site

Bound genes (20559):
5S_rRNA, 7SK, A1BG, A1BG-AS1, A2M, A2M-AS1, A4GALT, AAAS, AACS, AADAT, AAGAB, AAK1, AAMDC, AAMP, AANAT, AAR2, AARD, AARS1, AARS2, AARSD1, AASDH, AASDHPPT, AASS, AATBC, AATF,
ABALON, ABAT, ABCA1, ABCA15P, ABCA17P, ABCA2, ABCA3, ABCA4, ABCA5, ABCA7, ABCB1, ABCB10, ABCB11, ABCB4, ABCB6, ABCB8, ABCB9, ABCC1, ABCC10, ABCC11, ABCC12, ABCC13, ABCC2, ABCC3, ABCC4,
ABCC5, ABCC6, ABCC6P1, ABCC6P2, ABCC8, ABCC9, ABCD1, ABCD3, ABCD4, ABCF1, ABCF2, ABCF3, ABCG1, ABCG2, ABCG4, ABHD1, ABHD11, ABHD12, ABHD13, ABHD14A, ABHD14A-ACY1, ABHD14B, ABHD16A, ABHD17A, ABHD17B,
ABHD17C, ABHD18, ABHD2, ABHD3, ABHD4, ABHD5, ABHD6, ABHD8, ABI1, ABI2, ABI3, ABI3BP, ABITRAM, ABL1, ABL2, ABLIM1, ABLIM2, ABLIM3, ABR, ABRACL, ABRAXAS1, ABRAXAS2, ABT1, ABTB1, ABTB2,
ABTB3, AC000041.2, AC000067.1, AC000403.1, AC001226.1, AC002094.4, AC002128.1, AC002128.2, AC002310.2, AC002310.4, AC002401.1, AC002456.1, AC002550.2, AC002551.1, AC003070.1, AC003101.2, AC003102.1, AC003965.2, AC003991.1, AC004080.1, AC004148.1, AC004156.1, AC004160.1, AC004233.1, AC004233.2,
AC004233.3, AC004466.2, AC004471.1, AC004477.2, AC004522.3, AC004637.1, AC004706.1, AC004754.1, AC004771.3, AC004771.4, AC004803.1, AC004817.3, AC004825.2, AC004832.4, AC004839.2, AC004854.2, AC004895.1, AC004908.2, AC004975.2, AC005005.4, AC005013.1, AC005034.2, AC005096.1, AC005154.3, AC005224.1,
AC005225.2, AC005229.4, AC005280.1, AC005288.1, AC005324.5, AC005329.2, AC005332.1, AC005332.4, AC005342.1, AC005486.1, AC005519.1, AC005520.5, AC005523.1, AC005537.1, AC005544.2, AC005586.2, AC005597.1, AC005625.1, AC005696.1, AC005703.4, AC005740.4, AC005759.1, AC005779.1, AC005779.2, AC005785.1,
AC005786.2, AC005828.4, AC005828.5, AC005837.4, AC005901.1, AC005909.1, AC005920.1, AC005921.2, AC005972.1, AC005972.3, AC006026.3, AC006058.3, AC006064.1, AC006076.1, AC006116.9, AC006205.1, AC006238.1, AC006299.1, AC006435.1, AC006435.3, AC006449.1, AC006449.2, AC006449.6, AC006483.2, AC006504.7,
AC006511.4, AC006967.2, AC007036.2, AC007159.1, AC007193.1, AC007220.1, AC007250.1, AC007283.1, AC007375.3, AC007405.3, AC007463.1, AC007493.2, AC007637.1, AC007663.3, AC007679.1, AC007686.3, AC007780.1, AC007834.1, AC007849.1, AC007879.2, AC007879.3, AC007881.3, AC007922.1, AC007950.2, AC007993.2,
AC008035.1, AC008050.1, AC008060.2, AC008060.4, AC008115.1, AC008264.2, AC008403.3, AC008406.3, AC008429.3, AC008434.1, AC008438.2, AC008440.3, AC008443.3, AC008443.4, AC008494.3, AC008543.5, AC008555.3, AC008567.2, AC008572.1, AC008592.2, AC008608.2, AC008622.2, AC008655.2, AC008659.1, AC008667.4,
AC008686.1, AC008687.3, AC008734.2, AC008735.2, AC008736.2, AC008738.1, AC008738.2, AC008738.5, AC008738.6, AC008738.7, AC008750.5, AC008760.2, AC008763.1, AC008764.6, AC008808.2, AC008840.1, AC008870.2, AC008870.3, AC008875.1, AC008878.3, AC008878.4, AC008897.2, AC008897.3, AC009061.1, AC009086.2,
AC009088.3, AC009090.1, AC009090.3, AC009093.2, AC009093.4, AC009097.2, AC009097.4, AC009119.2, AC009126.1, AC009133.2, AC009133.4, AC009139.1, AC009154.1, AC009163.4, AC009163.7, AC009166.1, AC009242.1, AC009292.2, AC009309.1, AC009320.1, AC009336.1, AC009403.2, AC009495.3, AC009505.1, AC009511.2,
AC009522.1, AC009560.1, AC009570.1, AC009630.3, AC009654.1, AC009656.1, AC009720.1, AC009743.1, AC009806.1, AC009812.1, AC009961.1, AC010163.1, AC010198.1, AC010201.2, AC010205.1, AC010223.1, AC010271.2, AC010319.3, AC010319.4, AC010319.5, AC010336.1, AC010336.2, AC010336.3, AC010422.2, AC010463.2,
AC010487.3, AC010504.1, AC010542.4, AC010624.2, AC010654.1, AC010719.1, AC010729.2, AC010735.2, AC010761.2, AC010761.5, AC010761.6, AC010768.4, AC010894.3, AC010907.1, AC010913.1, AC010969.1, AC010976.1, AC010980.1, AC010997.2, AC010997.3, AC011005.4, AC011352.1, AC011352.3, AC011445.1, AC011445.2,
AC011450.1, AC011456.1, AC011462.2, AC011466.1, AC011466.3, AC011468.5, AC011479.3, AC011481.1, AC011483.1, AC011491.3, AC011495.3, AC011498.1, AC011498.2, AC011510.1, AC011518.1, AC011601.1, AC011603.3, AC011731.1, AC011773.1, AC011815.1, AC011815.2, AC012150.1, AC012184.1, AC012313.7, AC012313.9,
AC012317.1, AC012358.3, AC012363.1, AC012409.1, AC012456.1, AC012464.3, AC012485.1, AC012485.2, AC012506.2, AC012508.1, AC012508.2, AC012531.1, AC012560.1, AC012615.1, AC012615.4, AC012668.2, AC012676.1, AC012676.3, AC013356.2, AC013356.3, AC013394.1, AC013436.1, AC013480.1, AC013546.1, AC013553.4,
AC013564.1, AC013565.3, AC013726.1, AC015660.2, AC015660.3, AC015712.1, AC015726.1, AC015726.2, AC015795.1, AC015802.1, AC015802.4, AC015802.5, AC015813.1, AC015813.4, AC015849.2, AC015878.2, AC015912.3, AC015917.2, AC016027.1, AC016027.3, AC016257.1, AC016405.2, AC016526.4, AC016586.1, AC016590.3,
AC016700.3, AC016722.3, AC016737.2, AC016738.1, AC016773.1, AC016822.1, AC016831.1, AC016876.3, AC017083.1, AC017100.1, AC017104.1, AC018521.4, AC018521.7, AC018553.2, AC018635.2, AC018638.7, AC018653.1, AC018653.3, AC018680.1, AC018690.1, AC018752.1, AC018761.2, AC018761.4, AC018866.1, AC018878.1,
AC018926.2, AC018953.1, AC019103.1, AC019131.1, AC019254.1, AC019257.2, AC020558.1, AC020612.3, AC020656.1, AC020656.2, AC020658.3, AC020658.5, AC020659.2, AC020661.2, AC020663.2, AC020765.2, AC020910.5, AC020922.4, AC020978.4, AC021016.3, AC021188.1, AC021242.3, AC021549.1, AC021678.2, AC021739.5,
AC021755.3, AC022001.3, AC022007.1, AC022098.2, AC022098.4, AC022113.1, AC022144.1, AC022146.2, AC022150.1, AC022154.1, AC022182.1, AC022188.1, AC022201.2, AC022364.1, AC022367.1, AC022400.4, AC022441.2, AC022447.2, AC022509.3, AC022509.4, AC022511.1, AC022537.1, AC022613.2, AC022726.2, AC022784.3,
AC022916.1, AC023043.4, AC023078.1, AC023347.1, AC023389.1, AC023421.2, AC023509.3, AC023632.5, AC023790.2, AC023794.5, AC023794.6, AC023813.1, AC023906.3, AC024267.6, AC024560.1, AC024560.3, AC024575.1, AC024581.1, AC024884.2, AC024909.1, AC025048.1, AC025162.1, AC025259.1, AC025262.1, AC025265.3,
AC025271.4, AC025287.2, AC025465.3, AC025575.2, AC025754.1, AC025810.1, AC025887.1, AC025946.1, AC026202.2, AC026316.3, AC026333.3, AC026336.2, AC026367.2, AC026401.1, AC026458.2, AC026461.3, AC026464.2, AC026469.1, AC026470.3, AC026471.1, AC026471.4, AC026583.1, AC026620.1, AC026688.2, AC026691.1,
AC026770.1, AC026803.2, AC026954.3, AC027031.2, AC027243.1, AC027243.2, AC027277.2, AC027307.1, AC027449.1, AC027451.1, AC027514.1, AC027601.3, AC027644.3, AC027682.3, AC027682.6, AC027688.2, AC027801.1, AC027801.3, AC027808.2, AC034213.1, AC040914.1, AC040934.1, AC044839.3, AC044849.1, AC048341.2,
AC051619.6, AC051619.8, AC051649.1, AC053503.4, AC053503.5, AC055811.3, AC061961.1, AC061975.1, AC061975.4, AC063962.1, AC063976.1, AC064801.1, AC064805.1, AC064807.3, AC064836.3, AC064874.1, AC066613.1, AC067750.1, AC067817.1, AC067930.1, AC067930.3, AC067969.2, AC068025.1, AC068196.1, AC068205.1,
AC068205.2, AC068389.2, AC068418.1, AC068473.5, AC068580.1, AC068724.1, AC068790.4, AC068790.6, AC068831.6, AC068880.3, AC068987.2, AC069148.1, AC069185.1, AC069213.1, AC069234.2, AC069234.4, AC069234.5, AC069503.3, AC073046.1, AC073050.1, AC073263.2, AC073283.2, AC073314.1, AC073343.2, AC073389.1,
AC073508.3, AC073530.1, AC073655.1, AC073657.1, AC073842.2, AC073896.4, AC073957.1, AC073957.2, AC074011.1, AC074032.1, AC074044.1, AC074050.2, AC074050.3, AC074212.1, AC076968.1, AC078802.1, AC078842.1, AC078846.1, AC078883.2, AC078962.3, AC079031.1, AC079174.1, AC079210.1, AC079305.1, AC079305.3,
AC079310.1, AC079313.2, AC079336.1, AC079380.1, AC079447.1, AC079610.1, AC079834.2, AC080013.5, AC083841.2, AC083843.2, AC083880.1, AC083900.1, AC084018.1, AC084018.2, AC084030.1, AC084082.1, AC084125.1, AC084706.1, AC084782.1, AC084809.1, AC084864.1, AC084871.1, AC087235.2, AC087239.1, AC087260.1,
AC087276.2, AC087280.2, AC087284.1, AC087289.2, AC087289.5, AC087388.1, AC087392.5, AC087521.1, AC087620.1, AC087623.2, AC087623.3, AC087741.1, AC087752.3, AC090099.1, AC090115.1, AC090193.1, AC090360.1, AC090527.1, AC090589.2, AC090607.5, AC090617.1, AC090630.1, AC090826.2, AC090844.2, AC090907.1,
AC090912.1, AC090952.2, AC091027.2, AC091045.1, AC091133.3, AC091153.4, AC091212.1, AC091271.1, AC091544.2, AC091544.4, AC091564.3, AC091564.5, AC091564.6, AC091736.1, AC091965.1, AC092067.1, AC092112.1, AC092118.2, AC092119.2, AC092119.3, AC092120.1, AC092142.2, AC092143.2, AC092155.1, AC092171.4,
AC092376.1, AC092431.1, AC092447.4, AC092468.1, AC092484.1, AC092535.4, AC092542.1, AC092666.1, AC092673.1, AC092675.1, AC092720.1, AC092802.3, AC092807.3, AC092813.1, AC092813.2, AC092944.1, AC093072.1, AC093159.1, AC093248.1, AC093249.2, AC093283.1, AC093424.1, AC093484.2, AC093484.4, AC093496.1,
AC093503.1, AC093512.1, AC093523.1, AC093627.3, AC093627.7, AC093702.1, AC093752.2, AC093904.1, AC096536.2, AC096637.1, AC096734.1, AC096920.1, AC096947.1, AC097065.2, AC097358.2, AC097532.2, AC097639.1, AC097724.1, AC098614.1, AC098850.2, AC098934.4, AC099066.1, AC099343.2, AC099398.1, AC099524.1,
AC099541.1, AC099684.3, AC099811.5, AC100778.2, AC100778.3, AC100791.1, AC100791.2, AC100793.2, AC100810.3, AC100835.1, AC100871.2, AC103591.3, AC103724.3, AC103726.2, AC103843.1, AC103876.1, AC103952.1, AC104123.1, AC104187.1, AC104389.5, AC104411.1, AC104461.1, AC104472.1, AC104506.1, AC104521.1,
AC104534.1, AC104564.2, AC104564.3, AC104564.4, AC104640.1, AC104662.2, AC104695.4, AC104758.2, AC104793.1, AC104984.3, AC104985.2, AC105020.2, AC105137.2, AC105206.1, AC105275.1, AC105345.1, AC105384.1, AC105429.1, AC105935.1, AC105935.2, AC106028.2, AC106028.5, AC106789.1, AC106795.3, AC106795.5,
AC106820.4, AC106864.1, AC106874.1, AC106886.3, AC107072.1, AC107375.1, AC107884.2, AC107980.1, AC108002.1, AC108025.1, AC108134.3, AC108463.2, AC108681.1, AC108693.2, AC109492.1, AC110285.5, AC110285.6, AC110751.1, AC110769.2, AC111182.1, AC112219.2, AC112220.2, AC112236.2, AC112495.1, AC112721.2,
AC112907.3, AC113398.2, AC113615.1, AC114488.3, AC114489.1, AC114501.3, AC114803.1, AC114956.1, AC114956.3, AC115102.1, AC115618.1, AC115622.1, AC116021.1, AC116025.2, AC116036.2, AC116351.2, AC117394.2, AC117402.1, AC117500.3, AC117945.1, AC118553.1, AC118755.2, AC119427.1, AC120024.1, AC120042.1,
AC120498.9, AC121338.2, AC121757.1, AC121761.2, AC122710.1, AC122719.2, AC123595.2, AC123786.1, AC124045.1, AC124066.1, AC124067.1, AC124067.4, AC124276.1, AC124798.1, AC124944.1, AC125494.1, AC125603.1, AC125603.3, AC125613.1, AC126118.1, AC126696.1, AC126755.3, AC126763.1, AC127002.2, AC127024.2,
AC127024.3, AC127496.4, AC127496.5, AC127522.1, AC127537.1, AC128687.2, AC130343.2, AC130456.1, AC131212.1, AC132872.1, AC132872.2, AC132938.1, AC133550.3, AC133552.5, AC133919.2, AC134043.2, AC134312.1, AC134349.1, AC134772.1, AC135048.3, AC135050.3, AC135050.5, AC135166.1, AC135178.2, AC135178.4,
AC135895.1, AC136475.4, AC136618.1, AC136777.1, AC137579.1, AC137590.2, AC137834.2, AC137936.1, AC138028.6, AC138123.1, AC138393.3, AC138466.1, AC138512.1, AC138932.2, AC138932.5, AC139149.1, AC139493.2, AC139530.1, AC139795.2, AC139887.1, AC142472.1, AC144836.1, AC145124.1, AC145207.7, AC145285.2,
AC145285.3, AC145285.6, AC147067.1, AC147651.3, AC211433.2, AC211476.2, AC231533.1, AC233280.1, AC233701.1, AC239799.1, AC239800.2, AC241644.3, AC242426.2, AC242426.3, AC242988.1, AC243547.2, AC243571.2, AC243585.2, AC243654.1, AC243829.1, AC243830.3, AC243960.1, AC243967.3, AC244100.2, AC244453.2,
AC244517.12, AC245014.1, AC245014.3, AC245041.2, AC245052.1, AC245060.2, AC246785.3, AC246787.2, AC254629.1, AC254633.1, ACAA1, ACACA, ACACB, ACAD10, ACAD11, ACAD8, ACAD9, ACADL, ACADM, ACADS, ACADSB, ACADVL, ACAN, ACAP1, ACAP2,
ACAP3, ACAT1, ACAT2, ACBD3, ACBD4, ACBD5, ACBD7, ACCS, ACD, ACE, ACER1, ACER2, ACER3, ACHE, ACIN1, ACKR2, ACKR3, ACLY, ACO1, ACO2, ACOT1, ACOT11, ACOT13, ACOT2, ACOT6,
ACOT7, ACOT8, ACOT9, ACOX1, ACOX2, ACOX3, ACOXL, ACP1, ACP2, ACP3, ACP6, ACP7, ACRV1, ACSBG2, ACSF2, ACSF3, ACSL1, ACSL3, ACSL4, ACSL5, ACSL6, ACSL6-AS1, ACSM1, ACSM3, ACSS1,
ACSS2, ACSS3, ACTA1, ACTA2, ACTA2-AS1, ACTB, ACTG1, ACTG1P14, ACTG1P25, ACTG2, ACTL6A, ACTL6B, ACTMAP, ACTN1, ACTN1-DT, ACTN2, ACTN3, ACTN4, ACTR10, ACTR1A, ACTR1B, ACTR2, ACTR3, ACTR3-AS1, ACTR3B,
ACTR3C, ACTR5, ACTR6, ACTR8, ACTRT2, ACTRT3, ACVR1, ACVR1B, ACVR1C, ACVR2A, ACVR2B, ACVR2B-AS1, ACVRL1, ACY1, ACY3, ACYP1, ACYP2, AD000671.3, AD001527.1, ADA, ADA2, ADAD2, ADAM10, ADAM11, ADAM12,
ADAM15, ADAM17, ADAM22, ADAM23, ADAM29, ADAM8, ADAM9, ADAMTS1, ADAMTS10, ADAMTS13, ADAMTS14, ADAMTS15, ADAMTS17, ADAMTS18, ADAMTS19, ADAMTS20, ADAMTS3, ADAMTS4, ADAMTS5, ADAMTS6, ADAMTS7P1, ADAMTS7P3, ADAMTS7P4, ADAMTS9, ADAMTS9-AS2,
ADAMTSL2, ADAMTSL3, ADAMTSL4, ADAMTSL5, ADAP1, ADAP2, ADAR, ADARB1, ADARB2, ADAT2, ADAT3, ADCK2, ADCK5, ADCY1, ADCY10P1, ADCY3, ADCY4, ADCY5, ADCY6, ADCY6-DT, ADCY7, ADCY9, ADCYAP1, ADD1, ADD2,
ADD3, ADD3-AS1, ADGB, ADGB-DT, ADGRA1, ADGRA2, ADGRA3, ADGRA3P1, ADGRB1, ADGRB2, ADGRB3, ADGRD1, ADGRE2, ADGRE3, ADGRE5, ADGRF3, ADGRG1, ADGRG3, ADGRG5, ADGRG6, ADGRG7, ADGRL1, ADGRL1-AS1, ADGRL2, ADGRL3,
ADGRV1, ADH5, ADH5P2, ADHFE1, ADI1, ADIPOQ, ADIPOR1, ADIPOR2, ADISSP, ADK, ADM, ADM2, ADNP, ADNP-AS1, ADNP2, ADO, ADORA1, ADORA2A, ADORA2B, ADPGK, ADPGK-AS1, ADPRH, ADPRHL1, ADPRM, ADPRS,
ADRA1B, ADRA1D, ADRA2A, ADRA2B, ADRB1, ADRB3, ADRM1, ADSL, ADSS1, ADSS2, ADTRP, AEBP1, AEBP2, AF067845.5, AF111167.1, AF111169.1, AF111169.2, AF129075.2, AF129408.1, AF186192.1, AF213884.3, AF233439.2, AF279873.3, AFAP1, AFDN,
AFF1, AFF3, AFF4, AFF4-DT, AFG2A, AFG3L1P, AFG3L2, AFM, AFMID, AFP, AFTPH, AGA, AGA-DT, AGAP1, AGAP1-IT1, AGAP2, AGAP2-AS1, AGAP3, AGAP5, AGBL2, AGBL3, AGBL4-AS1, AGBL5, AGBL5-AS1, AGER,
AGFG1, AGFG2, AGGF1, AGK, AGK-DT, AGL, AGMAT, AGO1, AGO2, AGO3, AGO4, AGPAT1, AGPAT2, AGPAT3, AGPAT4, AGPAT5, AGRN, AGT, AGTPBP1, AGTR1, AGTRAP, AGXT, AHCTF1, AHCY, AHCYL1,
AHCYL2, AHDC1, AHI1, AHI1-DT, AHNAK, AHNAK2, AHRR, AHSA1, AHSA2P, AHSG, AIDA, AIDAP2, AIF1, AIF1L, AIFM2, AIFM3, AIG1, AIMP1, AIMP2, AIP, AIPL1, AIRE, AIRIM, AJ009632.2, AJ239328.1,
AJAP1, AJM1, AJUBA, AK1, AK2, AK3, AK4, AK5, AK6, AK7, AK9, AKAIN1, AKAP1, AKAP1-DT, AKAP10, AKAP11, AKAP12, AKAP13, AKAP14, AKAP17A, AKAP19, AKAP2, AKAP5, AKAP7, AKAP8,
AKAP8L, AKAP9, AKIP1, AKIRIN1, AKIRIN2, AKNA, AKR1A1, AKR1B1, AKR1B10, AKR1B15, AKR1C1, AKR1D1, AKR7A2, AKT1, AKT1S1, AKT2, AKT3, AKTIP, AL008582.1, AL008628.1, AL008635.1, AL008638.6, AL008718.2, AL008733.1, AL020994.3,
AL020996.1, AL020997.2, AL021578.1, AL021707.1, AL021707.7, AL021878.2, AL022157.1, AL022313.2, AL022313.3, AL022313.4, AL022315.1, AL022322.1, AL022328.1, AL022328.3, AL022724.2, AL023653.1, AL023803.3, AL023806.1, AL023881.1, AL024474.2, AL031056.1, AL031432.3, AL031587.4, AL031665.2, AL031705.1,
AL031710.2, AL031714.1, AL031772.1, AL031848.1, AL031848.2, AL033381.2, AL033504.1, AL033528.2, AL034374.1, AL034548.1, AL035404.2, AL035420.3, AL035427.1, AL035691.1, AL035701.1, AL049541.2, AL049597.2, AL049612.1, AL049775.3, AL049780.2, AL049796.1, AL049840.4, AL049874.3, AL050320.1, AL050403.2,
AL050404.1, AL078581.3, AL078587.1, AL080251.1, AL080276.2, AL096869.3, AL109811.4, AL109923.1, AL109945.1, AL109976.1, AL117332.1, AL117335.1, AL117378.2, AL117379.1, AL118508.2, AL118522.1, AL118558.3, AL121578.3, AL121672.3, AL121759.2, AL121761.1, AL121820.2, AL121885.1, AL121885.3, AL121906.1,
AL121928.1, AL121970.1, AL121987.1, AL121989.1, AL121992.2, AL122035.2, AL132711.1, AL132712.1, AL132801.1, AL132857.1, AL133215.1, AL133230.1, AL133297.1, AL133299.1, AL133342.1, AL133343.1, AL133346.1, AL133387.1, AL133396.2, AL133445.2, AL133481.1, AL133551.1, AL135902.2, AL135905.1, AL135910.1,
AL135934.1, AL136115.2, AL136131.3, AL136141.1, AL136172.1, AL136181.1, AL136301.1, AL136307.1, AL136309.4, AL136360.2, AL136361.1, AL136982.2, AL137009.1, AL137026.1, AL137060.3, AL137071.1, AL137230.1, AL137246.2, AL137802.1, AL137802.2, AL137856.1, AL138762.1, AL138831.1, AL138831.2, AL138885.2,
AL138895.1, AL138966.2, AL138995.1, AL139035.1, AL139099.4, AL139120.1, AL139246.1, AL139246.5, AL139286.2, AL139287.1, AL139288.1, AL139384.2, AL139412.1, AL139424.1, AL157400.3, AL157413.1, AL157709.1, AL157813.1, AL157834.1, AL157888.1, AL158151.3, AL158152.2, AL158211.3, AL158801.3, AL158834.2,
AL158835.2, AL158847.1, AL160006.1, AL160291.1, AL160313.1, AL160408.2, AL160411.1, AL161421.1, AL161668.1, AL161668.4, AL161669.1, AL161725.2, AL161729.1, AL161729.4, AL161756.1, AL161772.1, AL161785.3, AL161937.1, AL162171.1, AL162231.2, AL162258.2, AL162274.1, AL162311.3, AL162386.2, AL162412.1,
AL162430.2, AL162511.1, AL162725.2, AL163953.1, AL352984.1, AL353597.1, AL353708.1, AL353708.3, AL353732.1, AL353747.2, AL353771.1, AL353801.3, AL353803.4, AL353803.5, AL354707.1, AL354813.1, AL354861.3, AL354892.1, AL354892.2, AL354919.2, AL355001.2, AL355297.3, AL355310.3, AL355314.1, AL355483.1,
AL355490.2, AL355803.1, AL355994.3, AL356019.1, AL356299.2, AL356309.1, AL356310.1, AL356441.1, AL356488.2, AL356652.1, AL356753.1, AL356859.1, AL357033.3, AL357078.1, AL357127.1, AL357314.1, AL357673.2, AL358215.1, AL358472.4, AL358473.1, AL358613.2, AL358790.1, AL358933.1, AL359182.1, AL359258.2,
AL359397.1, AL359636.1, AL359710.1, AL359711.2, AL359764.1, AL359878.1, AL359921.1, AL360012.1, AL360169.1, AL360268.1, AL360268.2, AL365181.1, AL365181.3, AL365295.1, AL365356.4, AL365436.2, AL390294.1, AL391069.3, AL391262.1, AL391421.1, AL392046.1, AL392089.1, AL442128.2, AL442163.1, AL445248.1,
AL445471.2, AL445645.1, AL449266.1, AL450003.1, AL450263.1, AL450267.1, AL450344.1, AL450344.3, AL450426.1, AL450468.2, AL450992.1, AL451069.2, AL451085.1, AL451137.2, AL512274.1, AL512288.1, AL512306.3, AL512598.1, AL512604.3, AL512625.2, AL512770.1, AL513190.1, AL513211.1, AL513320.1, AL513327.1,
AL513523.3, AL513542.1, AL583722.1, AL583722.2, AL583722.3, AL583810.1, AL583810.2, AL589739.1, AL589765.4, AL589843.1, AL590408.1, AL590644.1, AL590666.3, AL590705.1, AL590714.1, AL590787.1, AL591167.1, AL591178.1, AL591684.1, AL591686.1, AL591742.2, AL591845.1, AL592071.1, AL592424.1, AL592431.1,
AL592464.1, AL592464.2, AL592494.2, AL596087.3, AL596094.1, AL596244.1, AL606970.1, AL611929.1, AL627171.1, AL645465.1, AL645608.1, AL645608.2, AL645608.7, AL645608.8, AL645939.4, AL645941.1, AL662844.3, AL662844.4, AL662884.1, AL663074.1, AL669970.2, AL683807.2, AL683887.1, AL691403.2, AL691432.2,
AL731571.1, AL731577.1, AL731577.2, AL732314.6, AL807752.2, AL807757.2, AL844908.2, AL928654.2, ALAD, ALAS1, ALCAM, ALDH16A1, ALDH18A1, ALDH1A1, ALDH1A2, ALDH1A3, ALDH1B1, ALDH1L1, ALDH1L1-AS1, ALDH1L1-AS2, ALDH1L2, ALDH2, ALDH3A1, ALDH3A2, ALDH3B1,
ALDH4A1, ALDH5A1, ALDH6A1, ALDH7A1, ALDH8A1, ALDH9A1, ALDOA, ALDOC, ALG1, ALG10, ALG10B, ALG11, ALG12, ALG13, ALG1L10P, ALG1L11P, ALG1L1P, ALG1L9P, ALG2, ALG3, ALG5, ALG6, ALG8, ALK, ALKAL1,
ALKBH1, ALKBH2, ALKBH3, ALKBH4, ALKBH5, ALKBH6, ALKBH7, ALKBH8, ALLC, ALMS1, ALMS1P1, ALOX12, ALOX12B, ALOX12P2, ALOX5, ALOXE3, ALPG, ALPK2, ALPK2-AS1, ALPL, ALS2, ALS2CL, ALX1, ALX4, ALYREF,
AMACR, AMBP, AMBRA1, AMD1, AMDHD1, AMDHD2, AMER1, AMER3, AMFR, AMH, AMHR2, AMIGO1, AMIGO2, AMIGO3, AMMECR1, AMMECR1L, AMN, AMN1, AMN1-AS1, AMOT, AMOTL1, AMOTL2, AMPD2, AMPD3, AMPH,
AMT, AMY2B, AMZ1, AMZ2, AMZ2P1, ANAPC1, ANAPC11, ANAPC13, ANAPC15, ANAPC16, ANAPC2, ANAPC4, ANAPC5, ANAPC7, ANG, ANGEL1, ANGEL2, ANGPT2, ANGPT4, ANGPTL1, ANGPTL2, ANGPTL4, ANGPTL6, ANGPTL7, ANGPTL8,
ANK1, ANK2, ANK3, ANKAR, ANKDD1A, ANKEF1, ANKFY1, ANKH, ANKHD1, ANKHD1-DT, ANKHD1-EIF4EBP3, ANKIB1, ANKLE1, ANKLE2, ANKMY1, ANKMY2, ANKRA2, ANKRD1, ANKRD10, ANKRD11, ANKRD11-AS2, ANKRD12, ANKRD13A, ANKRD13B, ANKRD13C,
ANKRD13C-DT, ANKRD13D, ANKRD16, ANKRD17, ANKRD17-DT, ANKRD18B, ANKRD20A11P, ANKRD20A3P, ANKRD20A5P, ANKRD20A8P, ANKRD23, ANKRD24, ANKRD26, ANKRD27, ANKRD28, ANKRD29, ANKRD31, ANKRD33, ANKRD33B, ANKRD34A, ANKRD34B, ANKRD34C-AS1, ANKRD35, ANKRD36, ANKRD36B,
ANKRD36BP2, ANKRD36C, ANKRD37, ANKRD39, ANKRD40, ANKRD40CL, ANKRD42, ANKRD42-DT, ANKRD44, ANKRD46, ANKRD49, ANKRD49P2, ANKRD50, ANKRD52, ANKRD53, ANKRD54, ANKRD6, ANKRD60, ANKRD65, ANKRD66, ANKRD9, ANKS1A, ANKS1B, ANKS3, ANKS6,
ANKUB1, ANKZF1, ANLN, ANO1, ANO10, ANO2, ANO3, ANO4, ANO6, ANO7, ANO8, ANO9, ANP32A, ANP32B, ANP32E, ANPEP, ANTKMT, ANTXR1, ANTXR2, ANTXRL, ANXA11, ANXA2, ANXA2R, ANXA4, ANXA5,
ANXA6, ANXA7, ANXA8L1, ANXA9, AOAH, AOC2, AOC3, AOC4P, AOPEP, AOX1, AP000347.2, AP000350.5, AP000431.2, AP000553.2, AP000640.1, AP000692.2, AP000721.2, AP000757.2, AP000763.4, AP000769.2, AP000777.1, AP000781.1, AP000864.1, AP000873.4, AP000879.2,
AP000894.3, AP000894.4, AP000911.1, AP000915.2, AP000944.1, AP001062.2, AP001094.2, AP001107.2, AP001107.3, AP001107.5, AP001160.2, AP001160.3, AP001178.1, AP001189.3, AP001267.1, AP001267.2, AP001269.4, AP001271.1, AP001363.1, AP001363.2, AP001412.1, AP001429.1, AP001432.1, AP001437.1, AP001453.1,
AP001453.2, AP001469.3, AP001619.1, AP001626.1, AP001628.2, AP001880.2, AP001893.3, AP001970.1, AP002433.1, AP002478.2, AP002761.2, AP002761.4, AP002770.1, AP002802.1, AP002807.1, AP003059.1, AP003064.2, AP003068.1, AP003119.1, AP003119.3, AP003128.1, AP003174.1, AP003306.1, AP003354.2, AP003355.2,
AP003396.3, AP003419.2, AP003419.3, AP003550.1, AP003559.1, AP003717.1, AP004609.3, AP005137.2, AP005203.1, AP005329.3, AP005432.2, AP006287.2, AP006333.1, AP006621.1, AP1AR, AP1B1, AP1G1, AP1G2, AP1M1, AP1M2, AP1S1, AP1S2, AP1S3, AP2A1, AP2A2,
AP2B1, AP2M1, AP2S1, AP3B1, AP3B2, AP3D1, AP3M1, AP3M2, AP3S1, AP3S2, AP4B1, AP4M1, AP4S1, AP5B1, AP5M1, AP5S1, AP5Z1, APAF1, APBA2, APBA3, APBB1, APBB2, APBB3, APC, APC2,
APCDD1, APCDD1L, APCDD1L-DT, APEH, APELA, APEX1, APEX2, APH1A, APH1B, API5, APLF, APLNR, APLP1, APLP2, APMAP, APOA1, APOA2, APOA5, APOB, APOBEC1, APOBEC3AP1, APOBEC3B, APOBEC3C, APOBEC3D, APOBEC3F,
APOBEC3G, APOBEC3H, APOBR, APOC1, APOC1P1, APOC2, APOC3, APOD, APOE, APOF, APOH, APOL1, APOL2, APOL3, APOL4, APOL5, APOLD1, APOLTP, APOM, APOO, APOOL, APP, APP-DT, APPBP2, APPL1,
APPL2, APRG1, APRT, APTR, APTX, AQP1, AQP10, AQP11, AQP3, AQP4, AQP4-AS1, AQP5, AQP5-AS1, AQP7, AQR, AR, ARAF, ARAP1, ARAP3, ARB2A, ARC, ARCN1, AREG, AREL1, ARF1,
ARF3, ARF4, ARF5, ARF6, ARFGAP1, ARFGAP2, ARFGAP3, ARFGEF1, ARFGEF1-DT, ARFGEF2, ARFGEF3, ARFIP1, ARFIP2, ARFRP1, ARG2, ARGLU1, ARHGAP1, ARHGAP10, ARHGAP11B-DT, ARHGAP12, ARHGAP17, ARHGAP18, ARHGAP19, ARHGAP19-SLIT1, ARHGAP20,
ARHGAP21, ARHGAP22, ARHGAP23, ARHGAP24, ARHGAP25, ARHGAP26, ARHGAP27, ARHGAP28, ARHGAP29, ARHGAP29-AS1, ARHGAP30, ARHGAP31-AS1, ARHGAP32, ARHGAP33, ARHGAP35, ARHGAP36, ARHGAP4, ARHGAP40, ARHGAP42, ARHGAP42-AS1, ARHGAP44, ARHGAP44-AS1, ARHGAP45, ARHGAP5, ARHGAP8,
ARHGAP9, ARHGDIA, ARHGDIB, ARHGDIG, ARHGEF1, ARHGEF10, ARHGEF10L, ARHGEF11, ARHGEF12, ARHGEF15, ARHGEF16, ARHGEF17, ARHGEF17-AS1, ARHGEF18, ARHGEF19, ARHGEF2, ARHGEF2-AS2, ARHGEF25, ARHGEF26, ARHGEF26-AS1, ARHGEF28, ARHGEF3, ARHGEF37, ARHGEF39, ARHGEF4,
ARHGEF4-AS1, ARHGEF40, ARHGEF5, ARHGEF6, ARHGEF7, ARHGEF9, ARID1A, ARID1B, ARID2, ARID3A, ARID3B, ARID3C, ARID4A, ARID4B, ARID5A, ARID5B, ARIH1, ARIH2, ARIH2OS, ARK2C, ARK2N, ARL1, ARL10, ARL11, ARL13B,
ARL14EP, ARL15, ARL17A, ARL17B, ARL2, ARL2-SNX15, ARL2BP, ARL3, ARL4A, ARL4C, ARL4D, ARL5A, ARL5B, ARL5C, ARL6, ARL6IP1, ARL6IP4, ARL6IP5, ARL6IP6, ARL8A, ARL8B, ARLN, ARMC1, ARMC10, ARMC12,
ARMC2, ARMC3, ARMC5, ARMC6, ARMC7, ARMC8, ARMC9, ARMCX2, ARMCX3, ARMCX4, ARMCX5, ARMCX5-GPRASP2, ARMCX6, ARMH1, ARMH3, ARMH4, ARNT, ARNT2, ARNT2-DT, ARPC1A, ARPC1B, ARPC2, ARPC3, ARPC4, ARPC4-TTLL3,
ARPC5, ARPC5L, ARPIN, ARPIN-AP3S2, ARPP19, ARPP21, ARRB1, ARRB2, ARRDC1, ARRDC1-AS1, ARRDC2, ARRDC3, ARRDC3-AS1, ARRDC4, ARSA, ARSB, ARSF, ARSG, ARSI, ARSK, ART1, ART2BP, ART4, ART5, ARTN,
ARV1, ARVCF, ARX, AS3MT, ASAH1, ASAP1, ASAP2, ASAP3, ASB1, ASB10, ASB13, ASB16-AS1, ASB2, ASB6, ASB8, ASB9, ASCC1, ASCC2, ASCC3, ASCL2, ASF1A, ASF1B, ASGR1, ASGR2, ASH1L,
ASH2L, ASIC1, ASIC3, ASL, ASNS, ASNSD1, ASPDH, ASPG, ASPH, ASPHD1, ASPHD2, ASPM, ASPNAT, ASPSCR1, ASRGL1, ASS1, ASTE1, ASTILCS, ASTL, ASTN1, ASTN2, ASXL1, ASXL2, ASXL3, ATAD1,
ATAD2, ATAD2B, ATAD3A, ATAD3B, ATAD3C, ATAD5, ATAT1, ATCAY, ATE1, ATF1, ATF2, ATF3, ATF4, ATF5, ATF6-DT, ATF6B, ATF7, ATF7-NPFF, ATF7IP, ATF7IP2, ATG10, ATG101, ATG12, ATG13, ATG14,
ATG16L1, ATG16L2, ATG2A, ATG2B, ATG3, ATG4B, ATG4C, ATG4D, ATG5, ATG7, ATG9A, ATG9B, ATIC, ATL1, ATL2, ATL3, ATM, ATMIN, ATN1, ATOH1, ATOH7, ATOH8, ATOSA, ATOSB, ATOX1,
ATP10A, ATP10B, ATP10D, ATP11A, ATP11B, ATP11C, ATP12A, ATP13A1, ATP13A2, ATP13A3, ATP13A4, ATP1A1, ATP1A2, ATP1A3, ATP1B1, ATP1B2, ATP1B3, ATP23, ATP2A1, ATP2A1-AS1, ATP2A2, ATP2A3, ATP2B1, ATP2B1-AS1, ATP2B2,
ATP2B3, ATP2B4, ATP2C1, ATP2C2, ATP4A, ATP5F1A, ATP5F1B, ATP5F1C, ATP5F1D, ATP5F1E, ATP5IF1, ATP5MC1, ATP5MC2, ATP5MC3, ATP5ME, ATP5MF, ATP5MF-PTCD1, ATP5MFP1, ATP5MG, ATP5MJ, ATP5MK, ATP5PB, ATP5PD, ATP5PF, ATP5PO,
ATP6AP1, ATP6AP1-DT, ATP6AP2, ATP6V0A1, ATP6V0A2, ATP6V0A4, ATP6V0B, ATP6V0C, ATP6V0CP3, ATP6V0D1, ATP6V0D1-DT, ATP6V0E1, ATP6V0E2, ATP6V0E2-AS1, ATP6V1A, ATP6V1B1, ATP6V1B1-AS1, ATP6V1B2, ATP6V1C1, ATP6V1C2, ATP6V1D, ATP6V1E1, ATP6V1E2, ATP6V1F, ATP6V1FP1,
ATP6V1G1, ATP6V1G1P5, ATP6V1G2, ATP6V1G2-DDX39B, ATP6V1H, ATP7A, ATP7B, ATP8A1, ATP8A2, ATP8B1, ATP8B1-AS1, ATP8B2, ATP8B3, ATP8B4, ATP8B5P, ATP9B, ATPAF1, ATPAF2, ATPSCKMT, ATR, ATRAID, ATRN, ATXN1, ATXN10, ATXN1L,
ATXN2, ATXN2L, ATXN3, ATXN7, ATXN7L1, ATXN7L2, ATXN7L3, ATXN7L3B, AUH, AUNIP, AUP1, AURKA, AURKAIP1, AURKB, AUTS2, AVEN, AVL9, AVPI1, AVPR1A, AVPR1B, AVPR1B-DT, AVPR2, AXDND1, AXIN1, AXIN2,
AXL, AZGP1, AZGP1P1, AZI2, AZIN1, AZIN2, AZU1, B2M, B3GALNT1, B3GALNT2, B3GALT4, B3GALT5, B3GALT5-AS1, B3GALT6, B3GALT9, B3GAT1, B3GAT3, B3GLCT, B3GNT2, B3GNT3, B3GNT4, B3GNT5, B3GNT7, B3GNT8, B4GALNT1,
B4GALNT3, B4GALNT4, B4GALT1, B4GALT2, B4GALT3, B4GALT4, B4GALT5, B4GALT6, B4GALT7, B4GAT1, B9D1, B9D2, BAALC, BABAM1, BABAM2, BACC1, BACE1, BACE2, BACH1-IT1, BACH2, BAD, BAG1, BAG2, BAG3, BAG4,
BAG5, BAG6, BAHCC1, BAHD1, BAIAP2, BAIAP2-DT, BAIAP2L1, BAIAP2L2, BAIAP3, BAK1, BAMBI, BANF1, BANF2, BANK1, BANP, BAP1, BARD1, BARHL1, BARHL2, BARX1, BARX1-DT, BARX2, BATF, BATF2, BATF3,
BAX, BAZ1A, BAZ1A-AS1, BAZ1B, BAZ2A, BAZ2B, BBC3, BBIP1, BBLN, BBOF1, BBOX1, BBS1, BBS10, BBS12, BBS2, BBS4, BBS7, BBS7-DT, BBS9, BBX, BCAM, BCAN, BCAN-AS2, BCAP29, BCAP31,
BCAR1, BCAR3, BCAS2, BCAS3, BCAS4, BCAT1, BCAT2, BCCIP, BCDIN3D, BCDIN3D-AS1, BCKDHA, BCKDHB, BCKDK, BCL10, BCL11A, BCL11B, BCL2, BCL2L1, BCL2L11, BCL2L12, BCL2L13, BCL2L14, BCL2L2, BCL2L2-PABPN1, BCL3,
BCL6, BCL6B, BCL7A, BCL7B, BCL7C, BCL9, BCL9L, BCLAF1, BCO2, BCORL1, BCR, BCRP2, BCRP3, BCRP8, BCS1L, BCYRN1, BDH1, BDKRB2, BDNF, BDNF-AS, BDP1, BEAN1, BEAN1-AS1, BECN1, BEGAIN,
BEND3, BEND3P2, BEND6, BEND7, BEST2, BEST3, BET1L, BEX2, BEX3, BEX4, BFAR, BFSP1, BFSP2-AS1, BGLAP, BGN, BHLHA15, BHLHA9, BHLHE23, BHLHE40, BHLHE40-AS1, BHMT, BICD1, BICD2, BICDL1, BICDL2,
BICRA, BICRA-AS2, BICRAL, BID, BIK, BIN1, BIN2, BIN3, BIRC3, BIRC5, BIRC6, BIRC7, BISPR, BIVM, BKGD, BLACAT1, BLACE, BLCAP, BLK, BLM, BLMH, BLOC1S1, BLOC1S2, BLOC1S3, BLOC1S4,
BLOC1S5, BLOC1S5-TXNDC5, BLOC1S6, BLTP1, BLTP2, BLTP3A, BLTP3B, BLTP3B-DT, BLVRA, BLVRB, BLZF1, BMAL1, BMAL2, BMERB1, BMF, BMI1, BMP1, BMP2K, BMP2K-DT, BMP3, BMP4, BMP6, BMP7, BMP8A, BMPER,
BMPR1A, BMPR2, BMS1, BMS1P4, BMS1P4-AGAP5, BNC1, BNC2, BNC2-AS1, BNIP1, BNIP2, BNIP3, BNIP3L, BNIPL, BOC, BOD1, BOK, BOLA1, BOLA2B, BOLA3, BOLA3-DT, BOP1, BORA, BORCS5, BORCS7, BORCS8
